Organism: Homo sapiens
Source: miEAA, NPInter mature

microRNAs (19):
hsa-miR-106b-3p, hsa-miR-519d-3p, hsa-miR-20b-3p, hsa-miR-331-3p, hsa-miR-526b-3p, hsa-miR-106a-3p, hsa-miR-493-5p, hsa-miR-132-3p, hsa-miR-125b-5p, hsa-miR-296-3p, hsa-miR-212-5p, hsa-miR-93-3p, hsa-miR-155-3p, hsa-miR-146a-3p, hsa-miR-125a-3p, hsa-miR-4319, hsa-miR-186-3p, hsa-miR-6866-3p, hsa-miR-7153-5p

microRNA set: NONHSAG004751
